# RP5-1024G6.8

Organism: Homo sapiens
Source: miEAA, NPInter mature

microRNAs (2):
hsa-miR-136-3p, hsa-miR-582-3p
